microRNA set: positive regulation of Wnt signaling pathway (GO:0030177)
Species: Rattus norvegicus
Database: miEAA, GO Annotations indirect mature

microRNAs (10):
rno-miR-141-3p, rno-miR-144-3p, rno-miR-192-5p, rno-miR-200a-3p, rno-miR-200b-3p, rno-miR-200c-3p, rno-miR-215, rno-miR-344b-1-3p, rno-miR-429, rno-miR-9a-5p
